microRNA set: cyclosporin A binding (GO:0016018)
Species: Rattus norvegicus
Database: miEAA, GO Annotations indirect mature

microRNAs (3):
- rno-miR-378a-3p
- rno-miR-378a-5p
- rno-miR-499-5p
